GO term: protein aggregate center assembly
Species: Candida dubliniensis CD36
Database: Gene Ontology annotations
Description: The reversible aggregation of misfolded proteins and chaperones, formed to shield thermosensitive proteins from degradation until conditions allow disaggregation and refolding.
Identifier: GO:0140454
Synonyms: protein aggregate center formation; protein aggregate centre assembly
Parent terms: is a cellular component assembly
Aspect: biological process
Evidence codes: IEA electronic annotation

Genes annotated directly (1):
- YDJ1 (type I HSP40 co-chaperone): acts upstream of or within, IEA
